# progesterone 21-hydroxylase activity

Organism: Mus musculus
Source: Gene Ontology annotations
Aspect: molecular function
Evidence codes: IDA direct assay; IEA electronic annotation; IGI genetic interaction; IMP mutant phenotype; ISO sequence orthology; ISS sequence or structural similarity

Catalysis of the reaction: O2 + progesterone + reduced [NADPH--hemoprotein reductase] = 21-hydroxyprogesterone + H+ + H2O + oxidized [NADPH--hemoprotein reductase].

Genes annotated directly (2):
- Cyp21a1 (cytochrome P450, family 21, subfamily a, polypeptide 1): enables, IGI with UniProtKB:P08686 (part of mineralocorticoid biosynthetic process) PMID:10602386; IGI with UniProtKB:P08686 (part of glucocorticoid biosynthetic process) PMID:10602386; IDA (occurs in endoplasmic reticulum membrane) PMID:10671188; IDA PMID:15731361; 6 more
- Cyp2d22 (cytochrome P450, family 2, subfamily d, polypeptide 22): enables, ISO

Identifier: GO:0106309
Parent terms: is a steroid 21-monooxygenase activity
